Organism: Danio rerio
Source: Gene Ontology annotations
Aspect: cellular component
Evidence codes: IBA biological aspect of ancestor; IEA electronic annotation

Genes annotated directly (3):
- ift20 (intraflagellar transport 20 homolog (Chlamydomonas)): part of, IBA
- ift140 (intraflagellar transport 140 homolog (Chlamydomonas)): part of, IEA
- ift22 (intraflagellar transport 22 homolog (Chlamydomonas)): part of, IEA

Further genes annotated to more specific terms (14):
ift122 ift172 ift38 ift46 ift54 ift56 ift57 ift70 ift74 ttc21a ttc21b ubxn10 wdr19 wdr35

GO term: intraciliary transport particle
A nonmembrane-bound oligomeric protein complex that participates in bidirectional transport of molecules (cargo) along axonemal microtubules.
Identifier: GO:0030990
Synonyms: intraflagellar transport complex; intraflagellar transport particle
Parent terms: is a protein-containing complex
Child terms with annotated genes: intraciliary transport particle A (6); intraciliary transport particle B (11)
